18435859-Table1
Homo sapiens, Harmonizome dataset GeneSigDB Published Gene Signatures

Study: PMID:18435859
Link: http://genesigdb.org/genesigdb/signaturedetail.jsp?signatureId=18435859-Table1
Set type: PubMedID
Association: gene-PubMedID associations by PubMedID of publication reporting gene signature
Measurement: association by data aggregation

Genes (83):
ABCG2 ADAMTS15 AKAP12 APOD ARG1 BMAL2 C1QTNF1 CA2 CD9 CEACAM1 CFAP100 CHI3L1 CIB2 CLDN7 CMAS COL11A1 COL9A3 CRADD CSF3 CSN3 CTSH DOK1 DSC2 DSG2 DUSP6
ELF5 EPCAM EPHX2 ERBB2 ETV1 ETV4 F2RL1 FADD FASN FGFR1 FHL1 FOLR1 FXYD3 FZD6 GAD1 GALNT3 GJB1 GPD1 GPX2 GRB7 GSTT1 HEY1 HOMER2 HS3ST1 IGFBP5
JUP KCNK1 KRT13 KRT18 KRT7 KRT8 LAMC2 LASP1 LCN2 LMO4 MMP15 MX2 NPNT OCLN PGLYRP1 PHLDA1 PRLR RBP1 SEC14L1 SERPINE2 SLC15A2 SLC1A1 SOCS2 SOX10 ST6GAL1
STK39 TFAP2B TFAP2C TM4SF1 TNNT2 TPD52L1 TRAF4 UGT8
